Tyrosine-protein kinase BTK (ATK)
Therapeutic Target Database, successful target

Gene: BTK
Synonyms: Bruton's tyrosine kinase; Bruton tyrosine kinase; BPK; B-cell progenitor kinase; B cell progenitor kinase; Agammaglobulinemia tyrosine kinase; Agammaglobulinaemia tyrosine kinase; AGMX1
Class: Kinase
EC number: EC 2.7.10.2
Function: Binding of antigen to the B-cell antigen receptor (BCR) triggers signaling that ultimately leads to B-cell activation. After BCR engagement and activation at the plasma membrane, phosphorylates PLCG2 at several sites, igniting the downstream signaling pathway through calcium mobilization, followed by activation of the protein kinase C (PKC) family members. PLCG2 phosphorylation is performed in close cooperation with the adapter protein B-cell linker protein BLNK. BTK acts as a platform to bring together a diverse array of signaling proteins and is implicated in cytokine receptor signaling pathways. Plays an important role in the function of immune cells of innate as well as adaptive immunity, as a component of the Toll-like receptors (TLR) pathway. The TLR pathway acts as a primary surveillance system for the detection of pathogens and are crucial to the activation of host defense. Especially, is a critical molecule in regulating TLR9 activation in splenic B-cells. Within the TLR pathway, induces tyrosine phosphorylation of TIRAP which leads to TIRAP degradation. BTK plays also a critical role in transcription regulation. Induces the activity of NF-kappa-B, which is involved in regulating the expression of hundreds of genes. BTK is involved on the signaling pathway linking TLR8 and TLR9 to NF-kappa-B. Transiently phosphorylates transcription factor GTF2I on tyrosine residues in response to BCR. GTF2I then translocates to the nucleus to bind regulatory enhancer elements to modulate gene expression. ARID3A and NFAT are other transcriptional target of BTK. BTK is required for the formation of functional ARID3A DNA-binding complexes. There is however no evidence that BTK itself binds directly to DNA. BTK has a dual role in the regulation of apoptosis. Non-receptor tyrosine kinase indispensable for B lymphocyte development, differentiation and signaling.

Drugs by highest clinical status
Approved: Ibrutinib (inhibitor); Acalabrutinib (inhibitor); Zanubrutinib (inhibitor); Pirtobrutinib
Phase 3: GDC-0853 (inhibitor); Tolebrutinib; ICP-022
Phase 2: CC-292 (modulator); BMS-986142 (inhibitor); LOU064 (inhibitor); BGB-3112 (inhibitor); PRN1008 (inhibitor); GS-4059 (inhibitor); ARQ 531 (inhibitor); M2951 (inhibitor); Branebrutinib; SAR 444727; DTRM-555
Phase 1/2: ACP-319 (inhibitor); Vecabrutinib (inhibitor); CG-806
Phase 1: ONO-4059 (modulator); BGB-3113 (inhibitor); M7583 (inhibitor); PRN2246 (inhibitor); AC0058TA (inhibitor); TAK-020 (inhibitor); BIIB068 (inhibitor); DTRMWXHS-12; BIIB091; HMPL-760; JNJ-64264681; TT-01488; NX-5948; BGB-16673; TG-1701; HM71224; NX-2127
Patented: Pyrrolo[2,3-d]pyrimidine derivative 14 (inhibitor); Pyrrolo[2,3-d]pyrimidine derivative 19 (inhibitor); Pyrrolo[2,3-d]pyrimidine derivative 13 (inhibitor); Pyrrolo[2,3-d]pyrimidine derivative 29 (inhibitor); Pyrrolo[2,3-d]pyrimidine derivative 30 (inhibitor); Pyrrolo[2,3-d]pyrimidine derivative 16 (inhibitor); Pyrrolo[2,3-d]pyrimidine derivative 23 (inhibitor); Pyrrolo[2,3-d]pyrimidine derivative 15 (inhibitor); Pyrrolo[2,3-d]pyrimidine derivative 25 (inhibitor); Pyrrolo[2,3-d]pyrimidine derivative 27 (inhibitor); Pyrrolo[2,3-d]pyrimidine derivative 33 (inhibitor); Pyrrolo[2,3-d]pyrimidine derivative 20 (inhibitor); Pyrrolo[2,3-d]pyrimidine derivative 32 (inhibitor); Pyrrolo[2,3-d]pyrimidine derivative 12 (inhibitor); Pyrrolo[2,3-d]pyrimidine derivative 26 (inhibitor); Pyrrolo[2,3-d]pyrimidine derivative 22 (inhibitor); Pyrrolo[2,3-d]pyrimidine derivative 21 (inhibitor); Pyrrolo[2,3-d]pyrimidine derivative 17 (inhibitor); Pyrrolo[2,3-d]pyrimidine derivative 31 (inhibitor); Pyrrolo[2,3-d]pyrimidine derivative 18 (inhibitor); PMID27774824-Compound-Figure12Example61 (inhibitor); Pyrrolo[2,3-d]pyrimidine derivative 28 (inhibitor); PMID27774824-Compound-Figure12Example1 (inhibitor); Imidazopyridine derivative 4 (inhibitor); PMID27774824-Compound-Figure12Example10 (inhibitor); Pyrazolo[4,3-c]pyridine derivative 2 (inhibitor)
Preclinical: PCI-45292 (inhibitor)
Terminated: GDC-0834 (inhibitor)
Investigative: LFM-A13 (inhibitor); CGI-1316 (inhibitor); Inositol 1,3,4,5-Tetrakisphosphate (inhibitor); RN486 (inhibitor); PMID24915291C31 (inhibitor); PMID24915291C38 (inhibitor); PMID24900538C2c (inhibitor)
